Organism: Mus musculus
Source: MSigDB 2026.2.Mm, Mammalian Phenotype Ontology

Members (7):
- Runx1t1 (RUNX1 translocation partner 1)
- Foxf1 (forkhead box F1)
- Dnah5 (dynein, axonemal, heavy chain 5)
- Wnt5a (WNT family member 5A)
- Rdh10 (retinol dehydrogenase 10 (all-trans))
- Furin (furin, paired basic amino acid cleaving enzyme)
- Sox17 (SRY (sex determining region Y)-box 17)

Gene list: MP_ABNORMAL_MIDGUT_MORPHOLOGY
any structural anomaly of the portion of the embryonic gut between the foregut and the hindgut, which originally is open to the yolk sac
Exact source: MP:0009705
